# acetyltransferase activity

Organism: Homo sapiens
Source: Harmonizome dataset GO Molecular Function Annotations 2025
Set type: molecular function
Association: gene-molecular function associations from curated gene annotations
Measurement: association by literature curation

Catalysis of the transfer of an acetyl group to an acceptor molecule. (Gene Ontology, GO_0016407)

Genes (26):
CREBBP, DBT, ELP3, EP300, ESCO1, ESCO2, GTF2B, KAT2B, KAT5, KAT6A, LCAT, NAA10, NAA15, NAA16, NAA80, NAT10, NAT14, NAT8, PAFAH1B2, PAFAH1B3, PAFAH2, SAT2, SLC38A1, SMARCE1, SOAT1,
SPHK1

Link: http://amigo.geneontology.org/amigo/term/GO:0016407
